# hereditary nonpolyposis colorectal cancer type 2

Organism: Mus musculus
Source: Alliance of Genome Resources disease annotations
Evidence codes: IEA electronic annotation

A Lynch syndrome that has material basis in heterozygous mutation in the MLH1 gene on chromosome 3p22.2.

Associated genes (1):
- Mlh1 (mutL homolog 1): implicated via orthology, IEA based on MLH1 (Hsa), MLH1 (Sce)

Further genes annotated to more specific terms (2):
- Fhit (fragile histidine triad gene)
- Msh2 (mutS homolog 2)

Identifier: DOID:0070274
Synonyms: COCA2; familial nonpolyposis colon cancer type 2; FCC2; HNPCC2
Parent terms: is a Lynch syndrome
Child terms with annotated genes: Muir-Torre syndrome (3)
